Organism: Mus musculus
Source: MSigDB 2026.2.Mm, Mammalian Phenotype Ontology

Members (16):
Armc5, Pomc, Ntrk2, Crh, Crhr1, Cyp11b1, Gramd1b, B4galt1, Pbx1, Nr3c1, Abcd1, Cyp11a1, Drd2, Pdpk1, Mc2r, Nnt

Gene list: MP_ABNORMAL_ADRENAL_GLAND_ZONA_FASCICULATA_MORPHOLOGY
any structural anomaly of the wide middle zone of the adrenal cortex that produces cortisol (hydrocortisone)
Exact source: MP:0008294
